Glironia venusta: curated Gene Ontology annotations
Source: UniProt-GOA
Evidence codes: ISS sequence or structural similarity

mitochondrial inner membrane (cellular component, GO:0005743)
- MT-CYB (Cytochrome b): located in, ISS
